microRNA set: positive regulation of hematopoietic stem cell migration (GO:2000473)
Species: Homo sapiens
Database: miEAA, GO Annotations indirect mature

microRNAs (17):
hsa-miR-214-5p, hsa-miR-4464, hsa-miR-670-3p, hsa-miR-4539, hsa-miR-3198, hsa-miR-1238-3p, hsa-miR-4653-3p, hsa-miR-4748, hsa-miR-4309, hsa-miR-532-5p, hsa-miR-744-3p, hsa-miR-4633-5p, hsa-miR-6514-3p, hsa-miR-618, hsa-miR-4680-5p, hsa-miR-6811-3p, hsa-miR-335-5p
